microRNA set: RP5-1033H22.2
Species: Homo sapiens
Database: miEAA, NPInter precursor

microRNAs (2):
hsa-mir-196a-2, hsa-mir-98
